Organism: Mus musculus
Source: MSigDB 2026.2.Mm, GO biological process

Members (55):
- Marveld2 (MARVEL (membrane-associating) domain containing 2)
- Cldn3 (claudin 3)
- Abcb1b (ATP-binding cassette, sub-family B member 1B)
- Ptprs (protein tyrosine phosphatase receptor type S)
- F11r (F11 receptor)
- Cul3 (cullin 3)
- Gm45837
- Rapgef3 (Rap guanine nucleotide exchange factor (GEF) 3)
- Rdx (radixin)
- Myadm (myeloid-associated differentiation marker)
- Fasn (fatty acid synthase)
- Vegfa (vascular endothelial growth factor A)
- Icam1 (intercellular adhesion molecule 1)
- Tjp2 (tight junction protein 2)
- Tjp3 (tight junction protein 3)
- Pde4d (phosphodiesterase 4D, cAMP specific)
- Zdhhc21 (zinc finger, DHHC domain containing 21)
- Rap2c (RAP2C, member of RAS oncogene family)
- Rap1b (RAS related protein 1b)
- Cldn5 (claudin 5)
- Tnf (tumor necrosis factor)
- Cdh5 (cadherin 5)
- Pecam1 (platelet/endothelial cell adhesion molecule 1)
- Foxp3 (forkhead box P3)
- Sox18 (SRY (sex determining region Y)-box 18)
- Ikbkb (inhibitor of kappaB kinase beta)
- Mir874 (microRNA 874)
- Afdn (afadin, adherens junction formation factor)
- Hpse (heparanase)
- Rock1 (Rho-associated coiled-coil containing protein kinase 1)
- Add1 (adducin 1)
- Ezr (ezrin)
- Proc (protein C)
- Rap1a (Rap1a member of RAS oncogene family)
- Vcl (vinculin)
- F2rl1 (F2R like trypsin receptor 1)
- Rock2 (Rho-associated coiled-coil containing protein kinase 2)
- Msn (moesin)
- Myd88 (myeloid differentiation primary response gene 88)
- Akap11 (A kinase anchor protein 11)
- Il1b (interleukin 1 beta)
- Robo4 (roundabout guidance receptor 4)
- Rapgef2 (Rap guanine nucleotide exchange factor (GEF) 2)
- Ppp1r16b (protein phosphatase 1, regulatory subunit 16B)
- Dsp (desmoplakin)
- Rapgef1 (Rap guanine nucleotide exchange factor (GEF) 1)
- Kctd10 (potassium channel tetramerisation domain containing 10)
- Dicer1 (dicer 1, ribonuclease type III)
- Tjp1 (tight junction protein 1)
- Plcb1 (phospholipase C, beta 1)
- Rhob (ras homolog family member B)
- S1pr3 (sphingosine-1-phosphate receptor 3)
- S1pr2 (sphingosine-1-phosphate receptor 2)
- Cldn1 (claudin 1)
- Tnfrsf1a (tumor necrosis factor receptor superfamily, member 1a)

Set: GOBP_ESTABLISHMENT_OF_ENDOTHELIAL_BARRIER
establishment of endothelial barrier
Exact source: GO:0061028
